Gene list: pm2(WBbt:0003742)
Species: Caenorhabditis elegans
Database: WormEnrichr library Anatomic Associations WormBase 2018
Set type: genes associated with an anatomical structure

Genes (16):
- rga-3 (Rho-GAP domain-containing protein)
- inx-9 (Innexin)
- inx-8 (Innexin-8)
- F01F1.2 (COX assembly mitochondrial protein)
- inx-7 (Innexin;Innexin-7)
- inx-10 (Innexin;Innexin-10)
- inx-20 (Innexin)
- W05B10.4 (Ras-associating domain-containing protein)
- inx-6 (Innexin-6)
- inx-11 (Innexin;Innexin-11)
- lev-11 (Levamisole resistant protein 11;Tropomyosin;Tropomyosin isoforms a/b/d/f;Tropomyosin isoforms c/e)
- anmt-2 (Nicotinamide N-methyltransferase)
- ceh-34 (Homeobox protein ceh-34)
- inx-3 (Innexin-3)
- eat-5 (Innexin eat-5)
- unc-17 (Vesicular acetylcholine transporter unc-17)
